PMC4196580 F7
Homo sapiens, Enrichr library PFOCR Pathways 2023

Study: PMC4196580
Set type: genes read from a pathway figure of a published paper
Resource: https://pfocr.wikipathways.org/

Genes (9):
- BCL10 (BCL10 immune signaling adaptor)
- BCR (BCR activator of RhoGEF and GTPase)
- BLNK (B cell linker)
- CD19 (CD19 molecule)
- CD22 (CD22 molecule)
- CD72 (CD72 molecule)
- GC (GC vitamin D binding protein)
- LYN (LYN proto-oncogene, Src family tyrosine kinase)
- SYK (spleen associated tyrosine kinase)
